Multiple Epiphyseal Dysplasia
Homo sapiens, Harmonizome dataset DisGeNET Gene-Disease Associations

An osteochondrodysplasia that has_material_basis_in defective cartilage mineralization into bone which results_in irregular ossification centers of the located_in hip or located_in knee. The disease has_symptom fatigue, has_symptom joint pain. (Human Disease Ontology, DOID_12721)

Link: https://www.disgenet.org/browser/0/1/0/C0026760
Set type: disease
Association: gene-disease associations curated from genetic association studies
Measurement: genetic association by data aggregation from genome-wide association and other genetic association studies

Genes (40):
COMP, COL11A1, SCN8A, CRELD2, EGF, PHYH, SOST, CHST3, FGFR1, HSPG2, SLC26A5, KIF7, VEGFA, ACAN, COL9A3, SLC26A4, SLC26A3, KDR, ADAMTSL2, DLL3, TRAPPC2, DDIT3, FLT1, TRPV4, FLNA,
COL2A1, HSPA5, GLB1, COL9A1, VWF, SLC26A2, PEX7, MATN3, IFT81, MANF, BCL2, XBP1, COL9A2, EIF2AK3, CANT1
